Gene set: GOBP_PRIMITIVE_HEMOPOIESIS
Species: Mus musculus
Database: MSigDB 2026.2.Mm, GO biological process
Description: primitive hemopoiesis
Exact source: GO:0060215

Members (12):
Cdan1, Gata1, Tal1, Hscb, Ldb1, Stk3, Stk4, Kdm1a, Zfpm1, Thoc5, Gata2, Vegfa
